Organism: Homo sapiens
Source: Harmonizome dataset CCLE Cell Line Gene CNV Profiles
Set type: cell line
Association: gene-cell line associations by copy number variation of gene across cell lines
Measurement: copy number variation by microarray

High copy number (231):
NCMAP, LINC00310, MRPS6, CLIC6, LINC00160, SMIM11, RCAN1, KCNE2, ATP5PO, SLC5A3, LINC00649, MIR802, LINC01426, RUNX1-IT1, DONSON, CRYZL1, IL10RB-DT, IFNAR1, SON, DNAJC28, GART, IFNGR2, IFNAR2, OLIG1, TMEM50B,
LOC339622, LINC01548, OLIG2, PAXBP1-AS1, MIR155, LINC00515, LINC00158, MIR155HG, KRTAP21-1, KRTAP6-2, KRTAP20-4, KRTAP20-1, KRTAP21-3, KRTAP21-2, KRTAP6-3, KRTAP6-1, KRTAP22-2, KRTAP22-1, KRTAP11-1, EPCIP, SYNJ1, KRTAP19-7, KRTAP20-2, KRTAP20-3, KRTAP19-1,
KRTAP19-4, KRTAP19-5, KRTAP19-6, KRTAP19-2, KRTAP19-3, CFAP298, LINC00159, MIS18A, TCP10L, KRTAP15-1, KRTAP13-3, KRTAP13-4, MRPL39, KRTAP8-1, KRTAP13-1, EVA1C, KRTAP23-1, KRTAP13-2, MIR4327, URB1-DT, SNORA80A, URB1, MRAP, KRTAP27-1, LINC00113,
KRTAP26-1, KRTAP19-8, CLDN17, KRTAP25-1, LINC00307, CLDN8, KRTAP24-1, LINC00314, GABPA, ATP5PF, JAM2, MIR4759, ADAMTS5, SOD1, KRTAP7-1, SCAF4, GRIK1-AS1, ADAMTS1, LINC00161, APP, D21S2088E, RUNX1, LINC00317, LINC00308, TIAM1,
ITSN1, KCNE1, CBR1, SETD4, CBR3, PAXBP1, EPCIP-AS1, CYYR1, LINC00189, BACH1, MAP3K7CL, CCT8, USP16, LTN1, HEMK2, RWDD2B, CHAF1B, MORC3, DOP1B, CLDN14, LINC00320, TMPRSS15, MIR99A, MIRLET7C, LINC01549,
GRIK1-AS2, GRIK1, KDM4C, CBR3-AS1, RGS7, DSCAM-AS1, MIR4760, DSCAM-IT1, LINC00323, MIR3197, PLAC4, BACE2, MX2, MX1, FAM3B, VPS26C, DSCR9, SIM2, PIGP, RIPPLY3, HLCS, PCP4, NCAM2, MIR125B2, C21orf91-OT1,
LINC03147, C21orf91, BTG3, HSPA13, ABCC13, CXADR, CHODL, SAMSN1, SAMSN1-AS1, LOC388813, ANKRD20A11P, RIPK4, LINC00479, LINC00111, LINC00112, DYRK1A, DSCAM, IL10RB, PRDM15, C2CD2, IGSF5, B3GALT5, LIPI, AGAP7P, DSCR10,
LINC00114, KCNJ15, KCNJ6, GET1, SH3BGR, LCA5L, B3GALT5-AS1, HUNK, MAPK1, TTC3, ETS2, DSCR8, DSCR4, RBM11, MIR99AHG, SNX29, USP18, HMGN1, PSMG1, BRWD1-AS1, NRIP1, LOC100133286, BRWD1, POTED, MIR3156-3,
EPHX2, TMPRSS2, TMEM108, PRAMEF11, DKFZP434A062, GPSM1, QSOX2, BAGE, TBC1D32, ERG, BAGE3, BAGE2, BAGE4, LOC441666, HNRNPCL2, ZNF595, PRAMEF4, PRAMEF10, ATP12A, AMER2, PABPC3, TPTE2P1, SHISA2, TPTE, RNF6,
MACROD2, CDK8, MTMR6, CPAP, ZNF718, RNF17

Low copy number (185):
NR3C1, CCNQP1, MIR181A1, MIR181B1, LHX9, C1orf53, MTRNR2L6, PTPRC, SH3GL3, MIR548AP, LOC145783, TCF12, ATP6V1G3, NR5A2, IQCJ, ROCK1P1, IQCJ-SCHIP1, DENND1B, NBPF4, NEK7, LINC01547, H3C3, H2BC3, KRTAP10-2, KRTAP10-1,
TSPEAR-AS2, KRTAP10-3, LRRC3, LRRC3-DT, KRTAP10-6, KRTAP10-5, KRTAP12-1, KRTAP10-4, KRTAP10-8, KRTAP12-2, KRTAP10-9, KRTAP12-3, KRTAP10-11, KRTAP12-4, KRTAP10-10, CFAP410, SUMO3, MGAT4C, MIR181A1HG, PKNOX1, NDUFV3, U2AF1, LINC00163, PICSAR, PFKL,
AIRE, ICOSLG, GATD3, PWP2, UBE2G2, LOC284837, CSTB, RRP1, RRP1B, PDXK, TFF1, TMPRSS3, TFF2, RPA3, CBS, PTGER3, SSR4P1, SLX9, ITGB2-AS1, ITGB2, LOC642852, POFUT2, LOC100129027, DNMT3L, CRYAA,
RSPH1, RFPL4A, AGPAT3, TFF3, COL18A1-AS2, MIOS, SPATC1L, FTCD, PCBP3, COL6A1, COL6A2, KRTAP10-7, GLCCI1, GLI2, TRAPPC10, UMODL1-AS1, MCM3AP-AS1, LSS, ZBTB21, ZNF295-AS1, TRPM2, KRTAP10-12, SIK1, MUC20, MCM3AP,
YBEY, DIP2A-IT1, ABL2, LINC00313, C21orf58, PTTG1IP, PIGZ, PCNT, ADARB1, LINC00319, SLC37A1, NCBP2, NCBP2AS2, SLC35F4, COL18A1-AS1, S100B, GGT7, ABCG1, COL28A1, TARP, FBXW7, SLC19A1, CACNA1C, UMODL1, UBASH3A,
PRSS1, PRKCI, SEC62, SAMD7, LRRC34, LOC100128164, MYNN, ACTRT3, UMAD1, PCCB, PDE9A, GPR160, LRRC31, TERC, PDCD4, WDR4, CLDN11, PRMT2, PHC3, SKIL, LRRIQ4, MUC4, SLC7A14, ANKRD30A, MIR569,
SLC2A2, EIF5A2, MIDEAS, GFUS, RPL22L1, MGST2, SLITRK3, GHSR, TMEM212, ECT2, DIP2A, MIR551B, NCEH1, TNFSF10, B3GALNT1, ARL14, BCHE, OTOL1, SPTSSB, NMD3, LRRC77P, PDCD10, TRIM59, SMC4, SCARNA7,
C3orf80, MIR15B, MIR16-2, GOLIM4, SI, ZNF639, MFN1, GNB4, KCNMB3, RAP2B

Set: TALL1
A immortal human bone marrow-derived cell line cell that has the characteristics: Human T-cell line derived from acute lynphblastic leukemia. TKG0251 (Deposited from Tohoku Univ.). (Cell Line Ontology, CLO_0051547)
